histone methyltransferase binding
Homo sapiens, miEAA, miRPathDB GO Molecular function mature

microRNAs (2):
- hsa-miR-370-3p
- hsa-miR-186-5p
